# MLL1 complex

Organism: Homo sapiens
Source: Harmonizome dataset GO Cellular Component Annotations 2025
Set type: cellular component
Association: gene-cellular component associations from curated gene annotations
Measurement: association by literature curation

A protein complex that can methylate lysine-4 of histone H3. MLL1/MLL is the catalytic methyltransferase subunit, and the complex also contains the core components ASH2L, HCFC1/HCF1 WDR5 and RBBP5. (Gene Ontology, GO_0071339)

Genes (31):
INO80C, RNF2, LAS1L, TAF9, E2F6, TAF4, HCFC2, RUVBL1, MCRS1, MAX, DPY30, PELP1, PRPF31, KMT2A, BACC1, KAT8, RUVBL2, ASH2L, TAF7, PHF20, TAF1, KANSL1, HCFC1, CHD8, TAF6,
RBBP5, WDR5, SENP3, MEN1, TEX10, MGA

Link: http://amigo.geneontology.org/amigo/term/GO:0071339
